blastema
Danio rerio, Alliance of Genome Resources curated wild-type expression

A regenerating tissue composed of a proliferative mass of undifferentiated progenitor cells from which new differentiated structures arise.

Identifier: ZFA:0001270
Synonyms: regeneration blastema
Parent terms: is a regenerating tissue; part of regenerating fin
Aspect: zebrafish anatomy

Genes expressed here (5):
- pcna (proliferating cell nuclear antigen): (Adult, immunohistochemistry) PMID:17437127
- msx1a (muscle segment homeobox 1a): (Larval:Protruding-mouth, RNA in situ) PMID:17848559
- shha (sonic hedgehog signaling molecule a): (Adult, RNA in situ) PMID:15939380
- msx1b (muscle segment homeobox 1b): (Adult, RNA in situ) PMID:15939380
- junbb (JunB proto-oncogene, AP-1 transcription factor subunit b): (Larval:Protruding-mouth, RNA in situ) PMID:17848559
